Cell type: Classical dendritic cell a(cDCa), Eye
Species: Homo sapiens
Database: CellMarker 2.0
Papers: Intraocular dendritic cells characterize HLA-B27-associated acute anterior uveitis. eLife 2021 (PMID 34783307)
Tissue: Eye
Condition: normal

Marker genes (2):
- AXL (AXL receptor tyrosine kinase): experiment (PMID 34783307)
- ITGAX (integrin subunit alpha X): experiment (PMID 34783307)
